Organism: Homo sapiens
Source: Harmonizome dataset GO Biological Process Annotations 2023
Set type: biological process
Association: gene-biological process associations from curated gene annotations
Measurement: association by literature curation

Genes (25):
ABCA1, ABCA4, ABCA7, ABCB1, ABCB4, ABCC1, ATP10A, ATP10B, ATP10D, ATP11A, ATP11B, ATP11C, ATP8A1, ATP8A2, ATP8B1, ATP8B2, ATP8B3, ATP8B4, ATP9A, ATP9B, CDC50A, CDC50B, SLC52A1, SLC66A2, TRIAP1

Set: lipid translocation
The translocation, or flipping, of lipid molecules from one monolayer of a membrane bilayer to the opposite monolayer. (Gene Ontology, GO_0034204)
Link: http://amigo.geneontology.org/amigo/term/GO_0034204
